microRNA set: cell maturation (GO:0048469)
Species: Mus musculus
Database: miEAA, GO Annotations indirect mature

microRNAs (72):
- mmu-miR-124-3p
- mmu-miR-23a-3p
- mmu-miR-301b-3p
- mmu-miR-204-5p
- mmu-miR-467f
- mmu-miR-206-3p
- mmu-miR-324-3p
- mmu-miR-1187
- mmu-miR-125b-5p
- mmu-miR-2861
- mmu-miR-466f
- mmu-miR-1894-5p
- mmu-miR-495-3p
- mmu-miR-466i-5p
- mmu-miR-149-5p
- mmu-miR-466a-5p
- mmu-miR-219a-5p
- mmu-miR-23b-3p
- mmu-miR-466p-5p
- mmu-miR-211-5p
- mmu-miR-467g
- mmu-miR-27b-3p
- mmu-miR-434-3p
- mmu-miR-5101
- mmu-miR-185-5p
- mmu-miR-694
- mmu-miR-200a-3p
- mmu-miR-297a-5p
- mmu-miR-27a-3p
- mmu-miR-17-5p
- mmu-miR-297c-5p
- mmu-miR-466f-3p
- mmu-miR-181a-5p
- mmu-miR-210-3p
- mmu-miR-9-5p
- mmu-miR-3082-3p
- mmu-miR-26a-5p
- mmu-miR-466d-5p
- mmu-miR-7b-5p
- mmu-miR-362-5p
- mmu-miR-466k
- mmu-miR-669f-3p
- mmu-miR-3473a
- mmu-miR-24-3p
- mmu-miR-692
- mmu-miR-466e-5p
- mmu-miR-203-5p
- mmu-miR-129-5p
- mmu-miR-466l-3p
- mmu-miR-344e-3p
- mmu-miR-1a-3p
- mmu-miR-1943-5p
- mmu-miR-455-3p
- mmu-miR-1192
- mmu-miR-511-3p
- mmu-miR-146a-5p
- mmu-miR-669b-5p
- mmu-miR-34b-5p
- mmu-miR-133a-3p
- mmu-miR-690
- mmu-miR-466l-5p
- mmu-miR-680
- mmu-miR-3103-3p
- mmu-miR-188-5p
- mmu-miR-340-5p
- mmu-miR-338-3p
- mmu-miR-344d-3p
- mmu-miR-1198-5p
- mmu-miR-882
- mmu-miR-410-3p
- mmu-miR-34c-5p
- mmu-miR-297b-5p
